Organism: Mus musculus
Source: miEAA, miRTarBase mature

microRNAs (8):
mmu-miR-541-5p, mmu-miR-340-5p, mmu-miR-26a-5p, mmu-miR-15a-5p, mmu-let-7b-5p, mmu-miR-324-3p, mmu-miR-9-5p, mmu-miR-758-3p

microRNA set: Cpeb2
